Gene list: PMC3497272 F2
Species: Homo sapiens
Database: Enrichr library PFOCR Pathways 2023
Study: PMC3497272
Set type: genes read from a pathway figure of a published paper
Resource: https://pfocr.wikipathways.org/

Genes (9):
- STAT3 (signal transducer and activator of transcription 3)
- ERBB3 (erb-b2 receptor tyrosine kinase 3)
- BAD (BCL2 associated agonist of cell death)
- BCL2 (BCL2 apoptosis regulator)
- ERBB2 (erb-b2 receptor tyrosine kinase 2)
- BAX (BCL2 associated X, apoptosis regulator)
- GRB2 (growth factor receptor bound protein 2)
- GAB1 (GRB2 associated binding protein 1)
- GAB2 (GRB2 associated binding protein 2)
